Organism: Sus scrofa
Source: Gene Ontology annotations
Aspect: molecular function
Evidence codes: IBA biological aspect of ancestor; IEA electronic annotation

Genes annotated directly (3):
- PUS10: enables, IEA; IBA
- TRUB1: enables, IEA
- TRUB2: enables, IEA

GO term: tRNA pseudouridine(55) synthase activity
Catalysis of the reaction: uridine(55) in tRNA = pseudouridine(55) in tRNA.
Identifier: GO:0160148
Parent terms: is a tRNA pseudouridine synthase activity
